# C12orf29

Organism: Homo sapiens
Source: miEAA, miRTarBase mature

microRNAs (6):
hsa-miR-181a-5p, hsa-miR-8063, hsa-miR-15b-3p, hsa-miR-1226-3p, hsa-miR-375-3p, hsa-miR-4719
